Organism: Homo sapiens
Source: DisGeNET, all sources
Class: Neoplastic Process

Score 0.1 to 0.3 (3):
- IDH1 (isocitrate dehydrogenase (NADP(+)) 1)
- IDH2 (isocitrate dehydrogenase (NADP(+)) 2)
- TP53 (tumor protein p53)

Score below 0.1, mostly text-mined (87):
EGFR MGMT MKI67 PTEN MIB1 CDKN2A H3-3A H3-3B SOX2 TP73 VEGFA HMGA2 APTX ADM AKT1 ANXA2 AQP4 ASCL1 ATP1B2 ATP2A2 ATRX CCND1 BCL2 BCL6 BRAF
CCND2 CD74 CDK6 CDKN2B CHI3L1 CRYAB CCN2 CTSD CYC1 DCX DMBT1 EGF ERCC1 FABP7 FGFR2 FOXM1 FOLH1 G6PD GRIA1 GSTP1 GSTT1 HIF1A IFNB1 IGFBP2 IGFBP5
IL4 ITGA5 ITGAV MAP2 MDM2 PRDX1 MAP2K7 PTGDS PTPN11 RAF1 RB1 ROS1 CXCL12 SLC1A2 SMARCE1 STAT3 PEA15 TSC22D1 KLF4 TFG LRRN2 ATG7 HPSE METAP2 SETX
SMUG1 GPR162 TMEM97 SETD2 APIP RTEL1 CDCA7L ARHGAP24 SLC38A5 TNFRSF13C CEP85L H3P10

Disease: Grade III Childhood Astrocytoma
UMLS: C4551548
